iModulon: narL iModulon
Species: Salmonella enterica Typhimurium LT2
Database: iModulonDB, dataset core
Regulator: narL
Category: Uncharacterized
Overlap with the known regulon: precision 15%, recall 71%
Method: independent component analysis of an RNA expression compendium
Expression variance explained: 1.15%

Member genes:
- dmsA (STM0964): anaerobic dimethyl sulfoxide reductase, subunit A [Energy production and conversion]
- dmsC (STM0966): anaerobic dimethyl sulfoxide reductase, subunit C [Function unknown]
- STM1498: putative dimethyl sulfoxide reductase [Energy production and conversion]
- cbiD (STM2032): synthesis of vitamin B12 adenosyl cobalamide precursor [Nucleotide transport and metabolism]
- STM2528: putative dimethylsulfoxide reductase [Function unknown]
- STM2529: putative anaerobic dimethylsulfoxide reductase [Energy production and conversion]
- hybG (STM3143): hydrogenase-2 operon protein [Post-translational modification, protein turnover,and chaperones]
- hybF (STM3144): putative hydrogenase expression/formation protein [Function unknown]
- hybE (STM3145): putative hydrogenase [Energy production and conversion]
- hybD (STM3146): putative processing element for hydrogenase-2 [Energy production and conversion]
- hybC (STM3147): hydrogenase-2, large subunit [Energy production and conversion]
- hybB (STM3148): putative cytochrome Ni/Fe component of hydrogenase-2 [Energy production and conversion]
- hybA (STM3149): unknown [Energy production and conversion]
- hypO (STM3150): putative Ni/Fe hydrogenases, small subunit [Energy production and conversion]
- STM4306: putative anaerobic dimethyl sulfoxide reductase, subunit B [Energy production and conversion]
- STM4307: putative anaerobic dimethyl sulfoxide reductase, subunit C [Function unknown]
- STM4308: putative component of anaerobic dehydrogenases [Function unknown]
- dcuA (STM4325): Dcu family anaerobic dicarboxylate transport protein [Function unknown]
- frdD (STM4340): fumarate reductase [Energy production and conversion]
- frdC (STM4341): fumarate reductase [Energy production and conversion]
- frdB (STM4342): fumarate reductase [Energy production and conversion]
